endocardial cushion formation
Bos taurus, Gene Ontology annotations

The developmental process pertaining to the initial formation of an endocardial cushion. The endocardial cushion is a specialized region of mesenchymal cells that will give rise to the heart septa and valves.

Identifier: GO:0003272
Parent terms: is a anatomical structure formation involved in morphogenesis; part of endocardial cushion morphogenesis
Child terms with annotated genes: epithelial to mesenchymal transition involved in endocardial cushion formation (3); cell migration involved in endocardial cushion formation (1)
Aspect: biological process
Evidence codes: IEA electronic annotation

Genes annotated directly: involved in, IEA (5):
BMP7 NOG ROBO2 TBX2 TBX20

Further genes annotated to more specific terms (3):
- SNAI1 (snail family transcriptional repressor 1)
- NOTCH1 (notch receptor 1)
- ENG (endoglin)
